# nuclear pore localization

Organism: Mus musculus
Source: Gene Ontology annotations
Aspect: biological process
Evidence codes: IBA biological aspect of ancestor; IEA electronic annotation; ISO sequence orthology; ISS sequence or structural similarity

Any process in which nuclear pores are transported to, or maintained in, a specific location.

Genes annotated directly (5):
- Lmnb1 (lamin B1): involved in, IBA
- Lmnb2 (lamin B2): involved in, IBA
- Ndc1 (NDC1 transmembrane nucleoporin): involved in, IEA; ISO
- Fxr1 (FMR1 autosomal homolog 1): involved in, ISS; IEA; ISO
- Lmna (lamin A): involved in, IBA

Identifier: GO:0051664
Synonyms: establishment and maintenance of nuclear pore localization; nuclear pore localisation
Parent terms: is a nucleus organization; is a protein-containing complex localization; is a localization within membrane
